# MP:0008040 decreased NK T cell number

Organism: Mus musculus
Source: Enrichr library MGI Mammalian Phenotype 2017
Set type: genes associated with a phenotype

Genes (48):
- Cd247 (CD247 antigen)
- Atf2 (activating transcription factor 2)
- Pld3 (phospholipase D family member 3)
- Lcp2 (lymphocyte cytosolic protein 2)
- Id2 (inhibitor of DNA binding 2)
- Rab21 (RAB21, member RAS oncogene family)
- Il15 (interleukin 15)
- D930028M14Rik (RIKEN cDNA D930028M14 gene)
- Tbx21 (T-box 21)
- Zfp335 (zinc finger protein 335)
- Cd1d1 (CD1d1 antigen)
- Map3k14 (mitogen-activated protein kinase kinase kinase 14)
- Sgms1 (sphingomyelin synthase 1)
- Rag2 (recombination activating gene 2)
- Nmrk1 (nicotinamide riboside kinase 1)
- Isg20 (interferon-stimulated protein)
- Zbtb16 (zinc finger and BTB domain containing 16)
- Rnf10 (ring finger protein 10)
- Il15ra (interleukin 15 receptor, alpha chain)
- Ezr (ezrin)
- Gimap6 (GTPase, IMAP family member 6)
- Cog6 (component of oligomeric golgi complex 6)
- Vps13a (vacuolar protein sorting 13A)
- Aire (autoimmune regulator)
- Tbk1 (TANK-binding kinase 1)
- Slc25a21 (solute carrier family 25 (mitochondrial oxodicarboxylate carrier), member 21)
- Arid1b (AT-rich interaction domain 1B)
- Prkcq (protein kinase C, theta)
- Txnip (thioredoxin interacting protein)
- Il17rb (interleukin 17 receptor B)
- Rasal3 (RAS protein activator like 3)
- Ube3c (ubiquitin protein ligase E3C)
- Nfkb1 (nuclear factor of kappa light polypeptide gene enhancer in B cells 1, p105)
- Clpp (caseinolytic mitochondrial matrix peptidase proteolytic subunit)
- Vav1 (vav guanine nucleotide exchange factor 1)
- Cxcr1 (C-X-C motif chemokine receptor 1)
- Tox (thymocyte selection-associated high mobility group box)
- Kmt2e (lysine (K)-specific methyltransferase 2E)
- Arhgef1 (Rho guanine nucleotide exchange factor 1)
- Elf4 (E74 like ETS transcription factor 4)
- Tmem127 (transmembrane protein 127)
- Elmo1 (engulfment and cell motility 1)
- Cxcr2 (C-X-C motif chemokine receptor 2)
- Lyplal1 (lysophospholipase-like 1)
- Adpgk (ADP-dependent glucokinase)
- Acer1 (alkaline ceramidase 1)
- Relb (Relb proto-oncogene, NFKB subunit)
- Cxcl16 (C-X-C motif chemokine ligand 16)
